CTC-277H1.7
Homo sapiens, miEAA, NPInter mature

microRNAs (12):
- hsa-miR-374a-3p
- hsa-miR-204-3p
- hsa-miR-542-3p
- hsa-miR-382-5p
- hsa-miR-221-3p
- hsa-miR-129-5p
- hsa-miR-374b-3p
- hsa-miR-489-3p
- hsa-miR-329-3p
- hsa-miR-106a-3p
- hsa-miR-211-3p
- hsa-miR-362-5p
